# 19341462-SuppTable2 (part 2 of 6)

Organism: Homo sapiens
Source: Enrichr library GeneSigDB
Set type: gene signatures transcribed from tables of published papers
Resource: https://pubmed.ncbi.nlm.nih.gov/22110038/

Genes, continued:
CHGA, CHGB, CHI3L1, CHI3L2, CHIA, CHIC2, CHID1, CHIT1, CHKA, CHKB, CHL1, CHLSN, CHM, CHMP1A, CHMP2A, CHMP2B, CHMP3, CHMP4A, CHMP4B, CHMP4C, CHMP5, CHMP6, CHMP7, CHN1, CHN2,
CHODL, CHORDC1, CHPF, CHPF2, CHPT1, CHRAC1, CHRD, CHRDL1, CHRDL2, CHRFAM7A, CHRM1, CHRM2, CHRM3, CHRM4, CHRM5, CHRNA1, CHRNA10, CHRNA2, CHRNA3, CHRNA4, CHRNA5, CHRNA6, CHRNA7, CHRNA9, CHRNB1,
CHRNB2, CHRNB3, CHRNB4, CHRND, CHRNE, CHRNG, CHST1, CHST10, CHST11, CHST12, CHST13, CHST14, CHST15, CHST2, CHST3, CHST4, CHST5, CHST6, CHST7, CHST8, CHST9, CHSY1, CHSY3, CHTF18, CHTOP,
CIAO1, CIAO2A, CIAO2B, CIAO3, CIAPIN1, CIART, CIB1, CIB2, CIB3, CIB4, CIBAR2, CIC, CIDEA, CIDEB, CIDEC, CIITA, CILK1, CILP, CILP2, CIMAP1A, CIMAP1B, CIMAP1C, CIMAP1D, CIMAP2, CIMAP3,
CIMIP1, CIMIP2A, CIMIP4, CIMIP5, CIMIP6, CINP, CIP2A, CIPC, CIRBP, CIROZ, CIRSR, CISD1, CISD2, CISH, CIT, CITED1, CITED2, CITED4, CIZ1, CKAP2, CKAP2L, CKAP4, CKAP5, CKB, CKM,
CKMT1A, CKMT2, CKS1B, CKS2, CLASP1, CLASP2, CLASRP, CLBA1, CLC, CLCA1, CLCA2, CLCA3P, CLCA4, CLCC1, CLCF1, CLCN1, CLCN2, CLCN3, CLCN4, CLCN5, CLCN6, CLCN7, CLCNKA, CLCNKB, CLDN1,
CLDN10, CLDN11, CLDN12, CLDN14, CLDN15, CLDN16, CLDN17, CLDN18, CLDN19, CLDN2, CLDN20, CLDN3, CLDN4, CLDN5, CLDN6, CLDN8, CLDN9, CLDND1, CLDND2, CLEC10A, CLEC11A, CLEC12B, CLEC14A, CLEC16A, CLEC17A,
CLEC18A, CLEC18B, CLEC19A, CLEC1A, CLEC1B, CLEC2A, CLEC2B, CLEC2D, CLEC3A, CLEC3B, CLEC4A, CLEC4C, CLEC4D, CLEC4E, CLEC4F, CLEC5A, CLEC6A, CLEC7A, CLEC9A, CLECL1, CLGN, CLHC1, CLIC1, CLIC2, CLIC3,
CLIC4, CLIC5, CLIC6, CLINT1, CLIP1, CLIP2, CLIP3, CLIP4, CLK1, CLK2, CLK3, CLK4, CLLU1, CLLU1-AS1, CLMB, CLMN, CLN3, CLN5, CLN6, CLN8, CLNK, CLNS1A, CLOCK, CLP1, CLPB,
CLPP, CLPS, CLPSL2, CLPTM1, CLPTM1L, CLPX, CLRN1, CLRN3, CLSPN, CLSTN1, CLSTN2, CLSTN3, CLTA, CLTB, CLTC, CLTCL1, CLTRN, CLU, CLUH, CLUHP3, CLUL1, CLVS1, CLVS2, CLXN, CLYBL,
CMA1, CMAS, CMBL, CMC1, CMC2, CMKLR1, CMKLR2, CMPK1, CMPK2, CMSS1, CMTM1, CMTM2, CMTM3, CMTM4, CMTM5, CMTM6, CMTM7, CMTM8, CMTR2, CMYA5, CNBD1, CNBD2, CNBP, CNDP1, CNDP2,
CNEP1R1, CNFN, CNGA1, CNGA2, CNGA3, CNGB1, CNGB3, CNIH1, CNIH2, CNIH3, CNIH4, CNKSR1, CNKSR2, CNKSR3, CNMD, CNN1, CNN2, CNN3, CNNM1, CNNM2, CNNM3, CNNM4, CNOT1, CNOT10, CNOT11,
CNOT12, CNOT2, CNOT3, CNOT4, CNOT6, CNOT6L, CNOT7, CNOT8, CNOT9, CNP, CNPPD1, CNPY2, CNPY3, CNPY4, CNR1, CNR2, CNRIP1, CNST, CNTD1, CNTFR, CNTLN, CNTN1, CNTN2, CNTN3, CNTN4,
CNTN5, CNTN6, CNTNAP1, CNTNAP2, CNTNAP3, CNTNAP4, CNTNAP5, CNTRL, CNTROB, COA1, COA4, COA5, COA6, COA7, COA8, COASY, COBL, COBLL1, COCH, COG1, COG2, COG3, COG4, COG5, COG6,
COG7, COG8, COIL, COL10A1, COL11A1, COL11A2, COL12A1, COL13A1, COL14A1, COL15A1, COL16A1, COL17A1, COL18A1, COL18A1-AS1, COL19A1, COL1A1, COL1A2, COL20A1, COL21A1, COL22A1, COL23A1, COL24A1, COL25A1, COL27A1, COL2A1,
COL3A1, COL4A1, COL4A2, COL4A3, COL4A4, COL4A5, COL4A6, COL5A1, COL5A2, COL5A3, COL6A1, COL6A2, COL6A3, COL6A5, COL7A1, COL8A1, COL8A2, COL9A1, COL9A2, COL9A3, COLCA1, COLEC10, COLEC11, COLEC12, COLGALT1,
COLGALT2, COLQ, COMMD1, COMMD10, COMMD2, COMMD3, COMMD4, COMMD6, COMMD7, COMMD8, COMMD9, COMP, COMT, COMTD1, COP1, COPA, COPB1, COPB2, COPE, COPG1, COPG2, COPRS, COPS2, COPS3, COPS4,
COPS5, COPS6, COPS7A, COPS7B, COPS8, COPS9, COPZ1, COPZ2, COQ10A, COQ10B, COQ2, COQ3, COQ4, COQ5, COQ6, COQ7, COQ8A, COQ8B, COQ9, CORIN, CORO1A, CORO1B, CORO1C, CORO2A, CORO2B,
CORO6, CORO7, COTL1, COX10, COX11, COX14, COX15, COX16, COX17, COX18, COX19, COX4I1, COX4I2, COX5A, COX5B, COX6A1, COX6A2, COX6B1, COX6B2, COX6C, COX7A1, COX7A2, COX7A2L, COX7B, COX7B2,
COX7C, COX8A, COX8C, COXFA4, COXFA4L2, COXFA4L3, CP, CPA1, CPA2, CPA3, CPA4, CPA5, CPA6, CPAMD8, CPAP, CPB1, CPB2, CPD, CPE, CPEB2, CPEB3, CPEB4, CPED1, CPLANE1, CPLANE2,
CPLX1, CPLX2, CPLX3, CPLX4, CPM, CPN1, CPNE1, CPNE2, CPNE3, CPNE4, CPNE5, CPNE6, CPNE7, CPNE8, CPO, CPOX, CPPED1, CPS1, CPSF1, CPSF2, CPSF3, CPSF4, CPSF6, CPSF7, CPT1A,
CPT1C, CPT2, CPTP, CPVL, CPXCR1, CPXM2, CPZ, CR1, CR2, CR392039.3, CRABP1, CRABP2, CRACDL, CRACR2A, CRACR2B, CRADD, CRAMP1, CRAT, CRB1, CRB2, CRB3, CRBN, CRCT1, CREB1, CREB3,
CREB3L1, CREB3L2, CREB3L3, CREB3L4, CREB5, CREBBP, CREBL2, CREBRF, CREBZF, CREG1, CREG2, CRELD1, CRELD2, CREM, CRH, CRHBP, CRHR1, CRHR2, CRIM1, CRIP2, CRIP3, CRIPAK, CRIPT, CRISP1, CRISP2,
CRISP3, CRISPLD1, CRISPLD2, CRK, CRKL, CRLF1, CRLF2, CRLF3, CRLS1, CRMA, CRMP1, CRNKL1, CRNN, CROCC, CROT, CRP, CRTAC1, CRTAM, CRTAP, CRTC1, CRTC2, CRX, CRY1, CRY2, CRYAA,
CRYAB, CRYBA1, CRYBA2, CRYBA4, CRYBB1, CRYBB2P1, CRYBB3, CRYBG1, CRYBG2, CRYGA, CRYGB, CRYGC, CRYGD, CRYGN, CRYL1, CRYM, CRYZ, CS, CSAD, CSAG1, CSAG3, CSDC2, CSDE1, CSE1L, CSF1,
CSF1R, CSF2, CSF2RA, CSF2RB, CSF3, CSF3R, CSGALNACT2, CSH1, CSK, CSMD1, CSMD2, CSMD3, CSN1S1, CSN2, CSN3, CSNK1A1, CSNK1D, CSNK1G1, CSNK1G2, CSNK1G2-AS1, CSNK1G3, CSNK2A1, CSNK2A2, CSNK2B, CSPG4,
CSPG5, CSPP1, CSRNP1, CSRNP2, CSRNP3, CSRP1, CSRP2, CSRP3, CST1, CST11, CST2, CST3, CST4, CST5, CST6, CST7, CST8, CST9, CST9L, CSTA, CSTB, CSTF1, CSTF2, CSTF2T, CSTF3,
CSTL1, CSTPP1, CT45A1, CT45A2, CT45A3, CT45A5, CT45A6, CT47A1, CT55, CT83, CTAG1A, CTAG2, CTBP1, CTBP1-DT, CTBP2, CTBS, CTC1, CTCF, CTCFL, CTD-2031P19.2, CTD-2170G1.1, CTD-2503O16.3, CTD-3105H18.13, CTDNEP1, CTDP1,
CTDSP1, CTDSP2, CTDSPL, CTDSPL2, CTF1, CTH, CTHRC1, CTIF, CTLA4, CTNNA1, CTNNA2, CTNNA3, CTNNAL1, CTNNB1, CTNNBIP1, CTNNBL1, CTNND1, CTNND2, CTNS, CTPS1, CTPS2, CTR9, CTRB1, CTRB2, CTRC,
CTRL, CTSA, CTSB, CTSC, CTSD, CTSE, CTSF, CTSG, CTSH, CTSK, CTSL, CTSO, CTSS, CTSV, CTSW, CTSZ, CTTN, CTTNBP2, CTTNBP2NL, CTU1, CTU2, CTXN1, CUBN, CUEDC1, CUEDC2,
CUL1, CUL2, CUL3, CUL4A, CUL4B, CUL5, CUL7, CUL9, CUTA, CUTC, CUX1, CUX2, CUZD1, CWC15, CWC22, CWC25, CWC27, CWF19L1, CWF19L2, CWH43, CX3CL1, CX3CR1, CXADR, CXCL1, CXCL10,
CXCL11, CXCL12, CXCL13, CXCL14, CXCL16, CXCL17, CXCL2, CXCL3, CXCL5, CXCL6, CXCL8, CXCL9, CXCR1, CXCR2, CXCR3, CXCR4, CXCR5, CXCR6, CXorf38, CXorf58, CXorf65, CXorf66, CXXC1, CXXC4, CXXC5,
CYB561, CYB561A3, CYB561D1, CYB561D2, CYB5A, CYB5B, CYB5D1, CYB5D2, CYB5R1, CYB5R2, CYB5R3, CYB5R4, CYB5R5, CYBA, CYBB, CYBC1, CYBRD1, CYC1, CYCS, CYFIP1, CYFIP2, CYGB, CYLC2, CYLD, CYP11A1,
CYP11B1, CYP11B2, CYP17A1, CYP19A1, CYP1A1, CYP1A2, CYP1B1, CYP20A1, CYP21A2, CYP24A1, CYP26A1, CYP26B1, CYP26C1, CYP27A1, CYP27B1, CYP27C1, CYP2A13, CYP2A6, CYP2B6, CYP2C18, CYP2C19, CYP2C8, CYP2C9, CYP2D6, CYP2E1,
CYP2F1, CYP2J2, CYP2R1, CYP2S1, CYP2U1, CYP2W1, CYP39A1, CYP3A4, CYP3A43, CYP3A5, CYP3A7, CYP46A1, CYP4A11, CYP4A22, CYP4B1, CYP4F12, CYP4F2, CYP4F22, CYP4F8, CYP4V2, CYP4X1, CYP4Z1, CYP51A1, CYP7A1, CYP7B1,
CYP8B1, CYREN, CYRIA, CYRIB, CYSLTR1, CYSLTR2, CYSRT1, CYSTM1, CYTH1, CYTH2, CYTH3, CYTH4, CYTIP, CYTL1, CYYR1, CZIB, D2HGDH, DAAM1, DAAM2, DAB1, DAB2, DAB2IP, DACH1, DACH2, DACT1,
DACT2, DACT3, DAD1, DAG1, DAGLA, DAGLB, DALRD3, DAO, DAOA, DAP, DAP3, DAPK1, DAPK2, DAPK3, DAPL1, DAPP1, DARS1, DARS2, DAW1, DAXX, DAZ1, DAZ2, DAZ3, DAZAP1, DAZAP2,
DAZL, DBF4, DBF4B, DBH, DBI, DBN1, DBNDD1, DBNL, DBP, DBR1, DBT, DBX1, DBX2, DCAF1, DCAF10, DCAF11, DCAF12, DCAF12L1, DCAF12L2, DCAF13, DCAF16, DCAF17, DCAF4, DCAF4L1, DCAF4L2,
DCAF5, DCAF6, DCAF7, DCAF8, DCAF8L1, DCAKD, DCANP1, DCBLD1, DCBLD2, DCC, DCD, DCDC1, DCDC2, DCHS1, DCHS2, DCK, DCLK1, DCLK2, DCLRE1A, DCLRE1B, DCLRE1C, DCN, DCP1A, DCP1B, DCP2,
DCPH1, DCPS, DCST1, DCST2, DCSTAMP, DCT, DCTD, DCTN2, DCTN3, DCTN4, DCTN5, DCTN6, DCTPP1, DCUN1D1, DCUN1D2, DCUN1D4, DCUN1D5, DCX, DCXR, DDA1, DDAH1, DDAH2, DDB1, DDB2, DDC,
DDHD1, DDHD2, DDI1, DDI2, DDIAS, DDIT4, DDIT4L, DDN, DDR1, DDR2, DDRGK1, DDT, DDX1, DDX10, DDX11, DDX17, DDX18, DDX19A, DDX19B, DDX20, DDX21, DDX23, DDX24, DDX25, DDX27,
DDX31, DDX39A, DDX39B, DDX3X, DDX3Y, DDX4, DDX41, DDX42, DDX43, DDX46, DDX49, DDX5, DDX50, DDX51, DDX52, DDX53, DDX54, DDX55, DDX56, DDX59, DDX6, DDX60, DEAF1, DECR1, DEDD,
DEDD2, DEF6, DEF8, DEFA3, DEFA4, DEFA5, DEFA6, DEFB1, DEFB103A, DEFB104B, DEFB105B, DEFB106B, DEFB108B, DEFB118, DEFB119, DEFB121, DEFB123, DEFB125, DEFB126, DEFB127, DEFB129, DEFB132, DEFB134, DEFB135, DEFB136,
DEFB4B, DEGS1, DEGS2, DEK, DELE1, DELEC1, DENND10, DENND1A, DENND1B, DENND1C, DENND2A, DENND2B, DENND2C, DENND2D, DENND3, DENND4A, DENND4C, DENND5A, DENND5B, DENND6A, DENND6B, DENR, DEPDC1, DEPDC1B, DEPDC4,
DEPDC5, DEPDC7, DEPP1, DEPTOR, DERL1, DERL2, DERL3, DES, DESI1, DESI2, DET1, DEUP1, DEXI, DFFA, DGAT1, DGAT2, DGAT2L6, DGCR2, DGCR6, DGCR6L, DGKA, DGKB, DGKD, DGKE, DGKG,
DGKH, DGKI, DGKK, DGKQ, DGKZ, DGLUCY, DGUOK, DHCR24, DHCR7, DHDDS, DHDH, DHH, DHODH, DHPS, DHRS1, DHRS11, DHRS12, DHRS13, DHRS2, DHRS3, DHRS4, DHRS4L2, DHRS7, DHRS7B, DHRS9,
DHRSX, DHTKD1, DHX15, DHX16, DHX29, DHX30, DHX32, DHX33, DHX34, DHX35, DHX36, DHX37, DHX38, DHX40, DHX57, DHX58, DHX8, DHX9, DIABLO, DIAPH1, DIAPH2, DIAPH3, DICER1, DIDO1, DIMT1,
DIO1, DIO2, DIO3, DIP2A, DIP2B, DIP2C, DIPK1A, DIPK1B, DIPK2A, DIPK2B, DIRAS1, DIRAS2, DIRAS3, DIRC1, DIS3, DIS3L, DIS3L2, DISC1, DISP1, DISP2, DIXDC1, DKC1, DKK1, DKK2, DKK3,
DKK4, DKKL1, DLAT, DLC1, DLD, DLEC1, DLEU7, DLG1, DLG2, DLG3, DLG4, DLG5, DLGAP1, DLGAP2, DLGAP4, DLGAP5, DLK1, DLK2, DLL1, DLL3, DLL4, DLST, DLX1, DLX2, DLX3,
DLX4, DLX5, DMAC1, DMAC2, DMAC2L, DMAP1, DMBT1, DMBX1, DMC1, DMD, DMGDH, DMKN, DMP1, DMPK, DMRT1, DMRT2, DMRT3, DMRTA1, DMRTB1, DMRTC1, DMTF1, DMTN, DMWD, DMXL1, DMXL2,
DNAAF1, DNAAF10, DNAAF11, DNAAF19, DNAAF2, DNAAF4, DNAAF5, DNAAF6, DNAAF8, DNAH1, DNAH10, DNAH11, DNAH12, DNAH17, DNAH2, DNAH3, DNAH5, DNAH7, DNAH8, DNAH9, DNAI1, DNAI2, DNAI3, DNAI4, DNAI7,
DNAJA1, DNAJA2, DNAJA3, DNAJA4, DNAJB1, DNAJB11, DNAJB12, DNAJB13, DNAJB14, DNAJB2, DNAJB4, DNAJB5, DNAJB6, DNAJB8, DNAJB9, DNAJC1, DNAJC10, DNAJC11, DNAJC12, DNAJC13, DNAJC14, DNAJC15, DNAJC16, DNAJC17, DNAJC18,
DNAJC19, DNAJC21, DNAJC22, DNAJC24, DNAJC25, DNAJC27, DNAJC28, DNAJC3, DNAJC4, DNAJC5, DNAJC5B, DNAJC5G, DNAJC6, DNAJC7, DNAJC8, DNAL1, DNAL4, DNALI1, DNASE1, DNASE1L1, DNASE1L2, DNASE1L3, DNASE2, DNASE2B, DND1,
DNER, DNHD1, DNM1, DNM1L, DNM1P46, DNM2, DNM3, DNMBP, DNMT1, DNMT3A, DNMT3B, DNMT3L, DNPEP, DNPH1, DNTT, DNTTIP1, DNTTIP2, DOC2A, DOC2B, DOCK1, DOCK10, DOCK11, DOCK2, DOCK3, DOCK4,
DOCK5, DOCK6, DOCK7, DOCK8, DOCK8-AS1, DOCK9, DOHH, DOK1, DOK2, DOK3, DOK4, DOK5, DOK6, DOK7, DOLPP1, DONSON, DOP1A, DOP1B, DORIP1, DOT1L, DPAGT1, DPCD, DPEP1, DPEP2, DPEP3,
DPF1, DPF2, DPF3, DPH1, DPH2, DPH3, DPH5, DPH6, DPH7, DPM1, DPM2, DPM3, DPP10, DPP3, DPP4, DPP6, DPP7, DPP8, DPP9, DPPA2, DPPA3, DPPA4, DPPA5, DPRX, DPT,
DPY19L2P2, DPY19L3, DPY19L4, DPY30, DPYD, DPYS, DPYSL2, DPYSL3, DPYSL4, DPYSL5, DQX1, DR1, DRAM1, DRAM2, DRAP1, DRAXIN, DRC1, DRC10, DRC11, DRC2, DRC3, DRC4, DRC5, DRC7, DRC8,
DRC9, DRD2, DRD3, DRD4, DRD5, DRG1, DRG2, DRICH1, DROSHA, DRP2, DSC1, DSC2, DSC3, DSCAM, DSCAML1, DSCC1, DSCR10, DSCR4, DSCR8, DSCR9, DSE, DSEL, DSG1, DSG2, DSG3,
DSG4, DSN1, DSP, DSPP, DST, DSTN, DSTYK, DTD1, DTD2, DTL, DTNA, DTNB, DTNBP1, DTWD1, DTWD2, DTX1, DTX2, DTX3, DTX3L, DTYMK, DUOX1, DUOX2, DUOXA1, DUOXA2, DUS1L,
DUS2, DUS3L, DUS4L, DUSP1, DUSP10, DUSP11, DUSP12, DUSP13B, DUSP14, DUSP15, DUSP16, DUSP18, DUSP19, DUSP2, DUSP22, DUSP23, DUSP26, DUSP28, DUSP29, DUSP3, DUSP4, DUSP5, DUSP6, DUSP7, DUSP8,
DUSP9, DUT, DUXA, DVL1, DVL2, DVL3, DXO, DYDC1, DYDC2, DYM, DYNAP, DYNC1H1, DYNC1I1, DYNC1I2, DYNC1LI1, DYNC1LI2, DYNC2I1, DYNC2I2, DYNC2LI1, DYNLL1, DYNLRB1, DYNLRB2, DYNLT1, DYNLT2, DYNLT3,
DYNLT4, DYNLT5, DYRK1A, DYRK1B, DYRK2, DYRK3, DYRK4, DYSF, DZANK1, DZIP1, DZIP3, E2F1, E2F2, E2F3, E2F4, E2F5, E2F6, E2F7, E2F8, E4F1, EAF1, EAF2, EAPP, EBAG9, EBF1,
EBF3, EBI3, EBNA1BP2, EBP, EBPL, ECD, ECE1, ECE2, ECEL1, ECH1, ECHDC1, ECHDC2, ECHDC3, ECHS1, ECI1, ECI2, ECM1, ECM2, ECRG4, ECSIT, ECT2, EDA, EDA2R, EDAR, EDC3,
EDC4, EDDM3A, EDDM3B, EDEM1, EDEM2, EDEM3, EDF1, EDIL3, EDN1, EDN2, EDN3, EDNRA, EDNRB, EDRF1, EEA1, EED, EEF1A1, EEF1A2, EEF1AKMT1, EEF1AKMT3, EEF1B2, EEF1D, EEF1E1, EEF2, EEF2K,
EEF2KMT, EEFSEC, EEIG1, EEIG2, EEPD1, EFCAB11, EFCAB12, EFCAB13, EFCAB14, EFCAB5, EFCAB6, EFCAB7, EFCC1, EFEMP1, EFEMP2, EFHB, EFHC1, EFHC2, EFHD1, EFHD2, EFL1, EFNA1, EFNA2, EFNA3, EFNA4,
EFNA5, EFNB1, EFNB2, EFNB3, EFR3A, EFS, EFTUD2, EGF, EGFL6, EGFL7, EGFLAM, EGFR, EGLN1, EGLN2, EGLN3, EGR1, EGR2, EGR4, EHBP1, EHBP1L1, EHD1, EHD2, EHD3, EHD4, EHF,
EHHADH, EHMT1, EHMT2, EI24, EID2, EID2B, EIF1, EIF1AD, EIF1AX, EIF1AY, EIF1B, EIF2A, EIF2AK1, EIF2AK2, EIF2AK3, EIF2AK4, EIF2B1, EIF2B2, EIF2B3, EIF2B4, EIF2B5, EIF2S1, EIF2S2, EIF2S3, EIF3A,
EIF3B, EIF3C, EIF3D, EIF3E, EIF3F, EIF3G, EIF3H, EIF3I, EIF3J, EIF3K, EIF3L, EIF3M, EIF4A1, EIF4A2, EIF4A3, EIF4B, EIF4E, EIF4E2, EIF4E3, EIF4EBP1, EIF4EBP2, EIF4ENIF1, EIF4G1, EIF4G2, EIF4G3,
EIF4H, EIF5, EIF5A, EIF5A2, EIF5B, EIPR1, ELAC1, ELAC2, ELANE, ELAPOR1, ELAPOR2, ELAVL1, ELAVL2, ELAVL3, ELAVL4, ELF1, ELF2, ELF3, ELF4, ELF5, ELFN2, ELK1, ELK3, ELK4, ELL,
ELL2, ELMO1, ELMO2, ELMO3, ELMOD1, ELMOD2, ELMOD3, ELN, ELOA, ELOA3P, ELOB, ELOC, ELOF1, ELOVL1, ELOVL2, ELOVL3, ELOVL4, ELOVL5, ELOVL6, ELOVL7, ELP1, ELP2, ELP3, ELP4, ELP5,
ELP6, ELSPBP1, EMB, EMC1, EMC10, EMC2, EMC3, EMC4, EMC6, EMC7, EMC8, EMC9, EMCN, EMD, EME1, EME2, EMG1, EMID1, EMILIN1, EMILIN2, EMILIN3, EML1, EML2, EML3, EML4,
EML5, EMP1, EMP3, EMSY, EMX1, EMX2, EN1, EN2, ENAH, ENAM, ENC1, ENDOG, ENDOU, ENG, ENGASE, ENHO, ENKD1, ENKUR, ENO1, ENO2, ENO3, ENOPH1, ENOSF1, ENOX1, ENOX2,
ENPEP, ENPP1, ENPP2, ENPP3, ENPP4, ENPP5, ENPP6, ENPP7, ENSA, ENTHD1, ENTPD1, ENTPD2, ENTPD3, ENTPD4, ENTPD5, ENTPD6, ENTPD7, ENTPD8, ENTR1, ENTREP1, ENTREP3, ENY2, EOGT, EOLA1, EOLA2,
EOMES, EP300, EP400, EP400P1, EPAS1, EPB41, EPB41L1, EPB41L2, EPB41L3, EPB41L4A, EPB41L4B, EPB41L5, EPB42, EPC1, EPC2, EPCAM, EPCIP, EPDR1, EPG5, EPGN, EPHA1, EPHA10, EPHA2, EPHA3, EPHA4,
EPHA5, EPHA7, EPHA8, EPHB1, EPHB2, EPHB3, EPHB4, EPHB6, EPHX1, EPHX2, EPHX3, EPHX4, EPM2A, EPN1, EPN2, EPN3, EPO, EPOR, EPPIN, EPRS1, EPS15, EPS15L1, EPS8, EPS8L1, EPS8L2,
EPS8L3, EPSTI1, EPX, EPYC, EQTN, ERAL1, ERAP1, ERAP2, ERAS, ERBB2, ERBB3, ERBB4, ERBIN, ERC1, ERC2, ERCC1, ERCC2, ERCC3, ERCC4, ERCC5, ERCC6, ERCC6L, ERCC6L2, EREG, ERF,
ERG, ERG28, ERGIC1, ERGIC2, ERGIC3, ERH, ERI1, ERI2, ERI3, ERICH1, ERICH3, ERICH5, ERICH6, ERLEC1, ERLIN1, ERLIN2, ERMAP, ERMARD, ERMN, ERMP1, ERN1, ERN2, ERO1A, ERO1B, ERP27,
ERP29, ERP44, ERRFI1, ERV3-1, ERVW-1, ESAM, ESCO1, ESCO2, ESD, ESF1, ESM1, ESPL1, ESPN, ESPNL, ESR1, ESR2, ESRP1, ESRP2, ESRRA, ESRRB, ESRRG, ESS2, ESX1, ESYT1, ESYT2,
ESYT3, ETAA1, ETF1, ETFA, ETFB, ETFBKMT, ETFDH, ETFRF1, ETHE1, ETNK1, ETNK2, ETNPPL, ETS1, ETS2, ETV1, ETV2, ETV3, ETV3L, ETV4, ETV5, ETV6, ETV7, EVA1A, EVA1B, EVA1C,
EVC, EVC2, EVI2A, EVI2B, EVI5, EVI5L, EVL, EVPL, EVX1, EWSR1, EXD1, EXD2, EXD3, EXO1, EXO5, EXOC1, EXOC2, EXOC3, EXOC3L1, EXOC3L2, EXOC4, EXOC5, EXOC6, EXOC7, EXOC8,
EXOG, EXOSC1, EXOSC10, EXOSC2, EXOSC3, EXOSC4, EXOSC5, EXOSC6, EXOSC7, EXOSC8, EXOSC9, EXPH5, EXT1, EXT2, EXTL1, EXTL2, EXTL3, EYA1, EYA2, EYA3, EYA4, EYS, EZH1, EZH2, EZHIP,
EZR, F10, F11, F11R, F12, F13A1, F13B, F2, F2R, F2RL1, F2RL2, F2RL3, F3, F5, F7, F8, F8A1, F8A3, F9, FA2H, FAABTP, FAAH, FAAH2, FAAP100, FAAP20,
FAAP24, FABP1, FABP2, FABP3, FABP4, FABP5, FABP6, FABP7, FADD, FADS1, FADS2, FADS6, FAF1, FAF2, FAH, FAHD1, FAHD2A, FAHD2B, FAIM, FAIM2, FAM107A, FAM107B, FAM110B, FAM110D, FAM111A,
FAM111B, FAM114A1, FAM114A2, FAM117A, FAM117B, FAM120A, FAM120AOS, FAM120B, FAM120C, FAM124A, FAM124B, FAM131A, FAM131B, FAM131C, FAM133A, FAM133B, FAM135A, FAM135B, FAM13A, FAM13B, FAM13C, FAM149A, FAM151A, FAM151B, FAM153A,
FAM156B, FAM161B, FAM162A, FAM163A, FAM167A, FAM167B, FAM168B, FAM169BP, FAM170A, FAM171A1, FAM171B, FAM174A, FAM174B, FAM177A1, FAM177B, FAM178B, FAM180A, FAM181A, FAM181B, FAM182A, FAM184A, FAM186B, FAM187B, FAM190, FAM193A,
FAM193B, FAM194C, FAM199X, FAM209A, FAM209B, FAM20A, FAM20B, FAM20C, FAM216A, FAM216B, FAM217A, FAM217B, FAM218A, FAM219A, FAM219B, FAM221A, FAM221B, FAM222A, FAM222B, FAM227B, FAM229B, FAM234A, FAM234B, FAM241A, FAM241B,
FAM24A, FAM27E5, FAM32A, FAM3A, FAM3B, FAM3C, FAM3D, FAM43A, FAM43B, FAM47A, FAM47B, FAM47C, FAM47E, FAM50A, FAM50B, FAM53A, FAM53B, FAM53C, FAM76A, FAM76B, FAM78A, FAM78B, FAM81A, FAM81B, FAM86B1,
FAM86C1P, FAM89A, FAM8A1, FAM90A1, FAM91A1, FAM9A, FAM9B, FAM9C, FAN1, FANCA, FANCB, FANCC, FANCD2, FANCD2OS, FANCE, FANCG, FANCI, FANCL, FANCM, FANK1, FAP, FAR1, FAR2, FARP1, FARP2,
FARS2, FARSA, FARSB, FAS, FASLG, FASN, FASTK, FASTKD1, FASTKD2, FASTKD3, FASTKD4, FASTKD5, FAT1, FAT2, FAT4, FATE1, FAU, FAXC, FAXDC2, FBF1, FBH1, FBL, FBLIM1, FBLN1, FBLN2,
FBLN5, FBLN7, FBN1, FBN2, FBN3, FBP1, FBP2, FBRS, FBXL12, FBXL13, FBXL14, FBXL15, FBXL16, FBXL17, FBXL18, FBXL19, FBXL2, FBXL20, FBXL21P, FBXL22, FBXL3, FBXL4, FBXL5, FBXL6, FBXL7,
FBXL9P, FBXO11, FBXO15, FBXO2, FBXO21, FBXO22, FBXO24, FBXO25, FBXO27, FBXO28, FBXO3, FBXO30, FBXO31, FBXO32, FBXO33, FBXO34, FBXO36, FBXO38, FBXO39, FBXO4, FBXO40, FBXO42, FBXO43, FBXO44, FBXO47,
FBXO48, FBXO5, FBXO6, FBXO7, FBXO8, FBXO9, FBXW10, FBXW10B, FBXW11, FBXW12, FBXW2, FBXW4, FBXW5, FBXW7, FBXW8, FBXW9, FCAMR, FCAR, FCER1A, FCER1G, FCER2, FCF1, FCGR1BP, FCGR2A, FCGR2B,
FCGR3B, FCGRT, FCHO1, FCHO2, FCHSD1, FCHSD2, FCMR, FCN1, FCN2, FCN3, FCRL1, FCRL2, FCRL3, FCRL4, FCRL5, FCRL6, FCRLA, FCRLB, FCSK, FDCSP, FDFT1, FDPS, FDX1, FDX2, FDXACB1,
FDXR, FECH, FEM1A, FEM1B, FEM1C, FEN1, FER, FERD3L, FERMT1, FERMT2, FERMT3, FERRY3, FES, FETUB, FEV, FEZ1, FEZ2, FEZF1, FEZF2, FFAR1, FFAR2, FFAR4, FGA, FGB, FGD1,
FGD2, FGD3, FGD4, FGD5, FGD6, FGF1, FGF10, FGF11, FGF12, FGF13, FGF14, FGF16, FGF17, FGF18, FGF19, FGF2, FGF20, FGF21, FGF22, FGF23, FGF3, FGF4, FGF5, FGF6, FGF7,
FGF8, FGF9, FGFBP1, FGFBP2, FGFBP3, FGFR1, FGFR1OP2, FGFR2, FGFR3, FGFR4, FGFRL1, FGG, FGGY, FGL1, FGL2, FGR, FH, FHDC1, FHIP1B, FHIP2A, FHIP2B, FHIT, FHL1, FHL2, FHL3,
FHL5, FHOD1, FHOD3, FIBCD1, FIBIN, FIBP, FICD, FIG4, FIGLA, FIGN, FIGNL1, FILIP1, FILIP1L, FIP1L1, FIRRM, FIS1, FITM1, FIZ1, FJX1, FKBP10, FKBP11, FKBP14, FKBP1A, FKBP2, FKBP3,
FKBP4, FKBP5, FKBP6, FKBP7, FKBP8, FKBP9, FKBPL, FKRP, FKTN, FLACC1, FLAD1, FLCN, FLG, FLG2, FLI1, FLII, FLNA, FLNB, FLNC, FLOT1, FLOT2, FLRT1, FLRT2, FLRT3, FLT1,
FLT3, FLT3LG, FLT4, FLVCR1, FLVCR2, FLYWCH1, FMC1, FMN2, FMNL1, FMNL3, FMO1, FMO2, FMO3, FMO4, FMO5, FMOD, FMR1, FMR1NB, FN1, FN3K, FN3KRP, FNBP1, FNBP1L, FNBP4, FNDC1,
FNDC11, FNDC3A, FNDC3B, FNDC4, FNDC5, FNDC7, FNDC8, FNDC9, FNIP1, FNTA, FNTB, FOCAD, FOLH1, FOLH1B, FOLR1, FOLR2, FOLR3, FOS, FOSB, FOSL1, FOSL2, FOXA1, FOXA2, FOXA3, FOXB1,
FOXB2, FOXC1, FOXC2, FOXD1, FOXD2, FOXD3, FOXD4, FOXD4L3, FOXD4L4, FOXE1, FOXE3, FOXF1, FOXF2, FOXG1, FOXH1, FOXI1, FOXI2, FOXJ1, FOXJ2, FOXJ3, FOXL1, FOXL2, FOXM1, FOXN1, FOXN2,
FOXN3, FOXN4, FOXO1, FOXO3, FOXO4, FOXP1, FOXP2, FOXP3, FOXP4, FOXQ1, FOXR1, FOXR2, FOXRED1, FOXRED2, FOXS1, FPGS, FPR1, FPR2, FPR3, FRA10AC1, FRAS1, FRAT1, FRAT2, FREM1, FRG1,
FRG1BP, FRG2, FRK, FRMD1, FRMD3, FRMD4A, FRMD5, FRMD6, FRMD7, FRMD8, FRMPD1, FRMPD2, FRMPD4, FRRS1, FRRS1L, FRS2, FRS3, FRY, FRZB, FSAF1, FSCB, FSCN1, FSCN2, FSCN3, FSD1,
FSD1L, FSD2, FSHB, FSHR, FSIP1, FSIP2, FST, FSTL1, FSTL3, FSTL4, FSTL5, FTCD, FTH1, FTHL17, FTL, FTMT, FTSJ1, FTSJ3, FUBP1, FUCA1, FUCA2, FUNDC1, FUNDC2, FUOM, FURIN,
FUT2, FUT3, FUT4, FUT5, FUT6, FUT7, FUT8, FUT9, FUZ, FXN, FXR1, FXR2, FXYD1, FXYD2, FXYD3, FXYD4, FXYD5, FXYD6, FXYD7, FYB1, FYB2, FYCO1, FYN, FYRD1, FYTTD1,
FZD1, FZD10, FZD3, FZD4, FZD5, FZD6, FZD7, FZD8, FZD9, FZR1, G0S2, G2E3, G3BP1, G3BP2, G6PC1, G6PC2, G6PC3, G6PD, GAA, GAB1, GAB2, GAB3, GABARAPL1, GABARAPL2, GABBR2,
GABPA, GABPB1, GABPB2, GABRA1, GABRA2, GABRA3, GABRA4, GABRA5, GABRA6, GABRB1, GABRB2, GABRB3, GABRD, GABRE, GABRG1, GABRG2, GABRG3, GABRP, GABRQ, GABRR1, GABRR2, GAD1, GAD2, GADD45A, GADD45B,
GADD45G, GADD45GIP1, GADL1, GAGE1, GAGE12G, GAGE12I, GAGE2D, GAGE2E, GAK, GAL, GAL3ST1, GAL3ST2, GAL3ST3, GAL3ST4, GALC, GALE, GALK1, GALK2, GALM, GALNS, GALNT1, GALNT10, GALNT11, GALNT12, GALNT13,
GALNT14, GALNT15, GALNT16, GALNT17, GALNT18, GALNT2, GALNT3, GALNT5, GALNT6, GALNT7, GALNT8, GALNT9, GALNTL5, GALP, GALR1, GALR2, GALR3, GALT, GAMT, GAN, GANAB, GAP43, GAPDH, GAPDHS, GAPT,
GAPVD1, GAR1, GAREM1, GARIN1A, GARIN1B, GARIN2, GARIN3, GARIN4, GARIN5A, GARIN6, GARNL3, GARRE1, GARS1, GART, GAS1, GAS2, GAS2L1, GAS2L2, GAS2L3, GAS6, GAS7, GASK1B, GAST, GATA1, GATA2,
GATA3, GATA4, GATA5, GATA6, GATAD1, GATAD2A, GATAD2B, GATB, GATC, GATD1, GATD3, GATM, GBA1, GBA2, GBA3, GBE1, GBF1, GBGT1, GBP1, GBP2, GBP3, GBP4, GBP5, GBP6, GBX2,
GC, GCA, GCAT, GCC1, GCC2, GCDH, GCFC2, GCG, GCGR, GCH1, GCHFR, GCK, GCKR, GCLC, GCLM, GCM1, GCM2, GCN1, GCNA, GCNT1, GCNT2, GCNT3, GCNT4, GCSAM, GCSAML,
GCSH, GDA, GDAP1, GDAP1L1, GDAP2, GDE1, GDF1, GDF10, GDF11, GDF15, GDF2, GDF3, GDF5, GDF6, GDF7, GDF9, GDI1, GDI2, GDNF, GDPD1, GDPD2, GDPD3, GDPD4, GDPD5, GDPGP1,
GEM, GEMIN2, GEMIN4, GEMIN5, GEMIN6, GEMIN7, GEMIN8, GEN1, GET1, GET3, GET4, GFAP, GFER, GFI1, GFI1B, GFM1, GFM2, GFOD1, GFOD2, GFPT1, GFPT2, GFRA1, GFRA2, GFRA3, GFRA4,
GFRAL, GFUS, GGA1, GGA2, GGA3, GGCT, GGCX, GGH, GGN, GGNBP2, GGPS1, GGT1, GGT5, GGT6, GGT7, GGTLC1, GH1, GH2, GHDC, GHITM, GHR, GHRH, GHRHR, GHRL, GHSR,
GID4, GID8, GIGYF1, GIGYF2, GIMAP1, GIMAP2, GIMAP4, GIMAP5, GIMAP6, GIMAP7, GIMAP8, GIN1, GINM1, GINS1, GINS2, GINS3, GINS4, GIP, GIPC1, GIPC2, GIPC3, GIPR, GIT1, GIT2, GJA1,
GJA10, GJA3, GJA4, GJA5, GJA8, GJA9, GJB1, GJB2, GJB3, GJB4, GJB5, GJB6, GJB7, GJC1, GJC2, GJC3, GJD2, GJD4, GK, GK2, GK5, GKAP1, GKN1, GKN2, GLA,
GLB1, GLB1L, GLB1L2, GLB1L3, GLCCI1, GLCE, GLDC, GLDN, GLE1, GLG1, GLI1, GLI2, GLI3, GLIPR1, GLIPR1L1, GLIPR1L2, GLIPR2, GLIS1, GLIS2, GLIS3, GLMN, GLMP, GLO1, GLOD4, GLP1R,
GLP2R, GLRA1, GLRA2, GLRA3, GLRB, GLRX2, GLRX3, GLRX5, GLRXP3, GLS, GLS2, GLT1D1, GLT6D1, GLT8D1, GLT8D2, GLTP, GLTPD2, GLUD1, GLUL, GLYAT, GLYATL1, GLYATL2, GLYCTK, GLYR1, GM2A

Study: PMID:19341462
